Organism: Mus musculus
Source: CellMarker 2.0
Tissue: Uterus
Condition: normal

Marker genes (2):
- Itgax (integrin alpha X): experiment (PMID 35123575)
- Mki67 (antigen identified by monoclonal antibody Ki 67): experiment (PMID 35123575)

Cell type: Proliferating dendritic cell, Uterus
Cell Ontology: CL:0000451
Papers: Single-cell analysis of mouse uterus at the invasion phase of embryo implantation. Cell & bioscience 2022 (PMID 35123575)
